Organism: Bos taurus
Source: Gene Ontology annotations
Aspect: biological process
Evidence codes: IEA electronic annotation

Genes annotated directly (2):
- ACE (angiotensin I converting enzyme): involved in, IEA
- EIF2AK2 (eukaryotic translation initiation factor 2 alpha kinase 2): involved in, IEA

Further genes annotated to more specific terms (3):
THPO, TSC22D1, KAT7

GO term: regulation of hematopoietic stem cell proliferation
Any process that modulates the frequency, rate or extent of hematopoietic stem cell proliferation.
Identifier: GO:1902033
Synonyms: regulation of hemopoietic stem cell proliferation
Parent terms: is a regulation of stem cell proliferation
Regulates: regulates hematopoietic stem cell proliferation
Child terms with annotated genes: negative regulation of hematopoietic stem cell proliferation (1); positive regulation of hematopoietic stem cell proliferation (2)
